Organism: Mus musculus
Source: Mouse Genome Informatics, Mammalian Phenotype annotations of single-gene genotypes

Genes whose perturbation gives this phenotype (259):
- Leprot: Leprot<tm2a(KOMP)Wtsi>/Leprot<tm2a(KOMP)Wtsi>
- Atp13a3: Atp13a3<em1(IMPC)J>/Atp13a3<em1(IMPC)J>
- Ids: Ids<tm1Muen>/Y PMID:17876721
- Disp3: Disp3<em1(IMPC)Mbp>/Disp3<em1(IMPC)Mbp>
- Mep1a: Mep1a<tm1a(KOMP)Wtsi>/Mep1a<tm1a(KOMP)Wtsi>
- Ninj2: Ninj2<tm1a(KOMP)Wtsi>/Ninj2<tm1a(KOMP)Wtsi>
- Emx1: Emx1<tm1.1(KOMP)Vlcg>/Emx1<tm1.1(KOMP)Vlcg>
- Atxn7l2: Atxn7l2<em1(IMPC)Mbp>/Atxn7l2<em1(IMPC)Mbp>
- Orc1: Orc1<tm1a(KOMP)Wtsi>/Orc1<+>
- Snap47: Snap47<tm1a(EUCOMM)Wtsi>/Snap47<tm1a(EUCOMM)Wtsi>
- Stx16 (syntaxin 16): Stx16<tm1b(KOMP)Wtsi>/Stx16<tm1b(KOMP)Wtsi>
- Adpgk: Adpgk<tm2a(EUCOMM)Wtsi>/Adpgk<tm2a(EUCOMM)Wtsi>
- Tmem108: Tmem108<tm1b(EUCOMM)Wtsi>/Tmem108<tm1b(EUCOMM)Wtsi>
- Slc3a1: Slc3a1<tm1.1(KOMP)Vlcg>/Slc3a1<tm1.1(KOMP)Vlcg>
- Npr3: Npr3<kylb>/Npr3<kylb> PMID:27959934
- Wnt5b: Wnt5b<tm1.1(KOMP)Vlcg>/Wnt5b<tm1.1(KOMP)Vlcg>
- Nup62: Nup62<tm1b(KOMP)Wtsi>/Nup62<+>
- Acbd5: Acbd5<tm1b(EUCOMM)Wtsi>/Acbd5<tm1b(EUCOMM)Wtsi>
- B3galt2: B3galt2<tm1.1(KOMP)Vlcg>/B3galt2<+>
- Hsd17b1: Hsd17b1<tm1.1(KOMP)Vlcg>/Hsd17b1<tm1.1(KOMP)Vlcg>
- Klhl42: Klhl42<tm1b(EUCOMM)Hmgu>/Klhl42<tm1b(EUCOMM)Hmgu>
- Rbbp4 (retinoblastoma binding protein 4, chromatin remodeling factor): Rbbp4<em1(IMPC)Mbp>/Rbbp4<+>
- Sik1: Sik1<tm1.1(KOMP)Vlcg>/Sik1<tm1.1(KOMP)Vlcg>
- Cyp2c38: Cyp2c38<em1(IMPC)Bay>/Cyp2c38<+>
- Ager (advanced glycosylation end product-specific receptor): Ager<tm1.1Arnd>/Ager<tm1.1Arnd> PMID:16403440
- Tmem106b (transmembrane protein 106B): Tmem106b<tm2b(KOMP)Wtsi>/Tmem106b<tm2b(KOMP)Wtsi>
- Dguok: Dguok<em1(IMPC)J>/Dguok<em1(IMPC)J>
- Mast2: Mast2<tm1a(KOMP)Wtsi>/Mast2<tm1a(KOMP)Wtsi>
- Cd14: Cd14<tm1Frm>/Cd14<tm1Frm> PMID:15208271
- Rpusd3: Rpusd3<em1(IMPC)Bay>/Rpusd3<em1(IMPC)Bay>
- Secisbp2l (SECIS binding protein 2-like): Secisbp2l<em1(IMPC)J>/Secisbp2l<em1(IMPC)J>
- Cog4: Cog4<em1(IMPC)Bay>/Cog4<+>
- Hpca: Hpca<em1(IMPC)H>/Hpca<em1(IMPC)H>
- Phactr1: Phactr1<em1(IMPC)Mbp>/Phactr1<em1(IMPC)Mbp>
- Nr0b1: Nr0b1<em2(IMPC)Wtsi>/Y
- H13: H13<tm1b(KOMP)Wtsi>/H13<+>
- Mcam: Mcam<tm1.1(KOMP)Wtsi>/Mcam<tm1.1(KOMP)Wtsi>
- Psd3: Psd3<em1(IMPC)H>/Psd3<em1(IMPC)H>
- Abitram: Abitram<tm1b(EUCOMM)Wtsi>/Abitram<tm1b(EUCOMM)Wtsi>
- Slc25a18: Slc25a18<em1(IMPC)Mbp>/Slc25a18<em1(IMPC)Mbp>
- Slc38a3: Slc38a3<em1(IMPC)Bay>/Slc38a3<+>
- Adprs: Adprs<em1(IMPC)Wtsi>/Adprs<em1(IMPC)Wtsi>
- Safb2: Safb2<em1(IMPC)J>/Safb2<em1(IMPC)J>
- Wnt10a: Wnt10a<tm1.1(KOMP)Vlcg>/Wnt10a<tm1.1(KOMP)Vlcg>
- Frzb: Frzb<tm1.1Fplu>/Frzb<tm1.1Fplu> PMID:18050203
- Emc3: Emc3<tm1b(EUCOMM)Wtsi>/Emc3<+>
- Satb1: Satb1<tm1b(EUCOMM)Hmgu>/Satb1<+>
- Far1 (fatty acyl CoA reductase 1): Far1<em1(IMPC)Wtsi>/Far1<+>
- Il6st: Il6st<tm1Thir>/Il6st<tm1Thir> PMID:16679075
- Cnot7: Cnot7<em1(IMPC)Rbrc>/Cnot7<em1(IMPC)Rbrc>
- Myo3b: Myo3b<tm1b(EUCOMM)Hmgu>/Myo3b<tm1b(EUCOMM)Hmgu>
- Mpzl1: Mpzl1<tm1.1(KOMP)Vlcg>/Mpzl1<tm1.1(KOMP)Vlcg>
- Snap29: Snap29<tm1a(EUCOMM)Wtsi>/Snap29<+>
- Erp44: Erp44<tm1a(KOMP)Wtsi>/Erp44<+>
- Thra: Thra<tm1Syc>/Thra<+> PMID:24914936; Thra<tm1b(EUCOMM)Wtsi>/Thra<+>
- Aph1a: Aph1a<tm1b(KOMP)Mbp>/Aph1a<+>
- Ap4e1: Ap4e1<tm1b(KOMP)Wtsi>/Ap4e1<tm1b(KOMP)Wtsi>
- Pttg1ip: Pttg1ip<em1(IMPC)H>/Pttg1ip<em1(IMPC)H>
- Fkbp11: Fkbp11<Gt(OST298786)Lex>/Fkbp11<Gt(OST298786)Lex>
- Ush1c: Ush1c<tm1a(KOMP)Wtsi>/Ush1c<tm1a(KOMP)Wtsi>
- Dop1b: Dop1b<tm1a(EUCOMM)Wtsi>/Dop1b<tm1a(EUCOMM)Wtsi>
- Nadk: Nadk<em2(IMPC)Bay>/Nadk<+>
- Pde4dip: Pde4dip<tm1b(KOMP)Wtsi>/Pde4dip<+>
- m12137Asr: m12137Asr/m12137Asr<+> PMID:17884746
- Shank2: Shank2<em2(IMPC)Rbrc>/Shank2<em2(IMPC)Rbrc>
- Cwc22: Cwc22<em1(IMPC)Mbp>/Cwc22<+>
- Fam120a: Fam120a<em1(IMPC)J>/Fam120a<em1(IMPC)J>
- Adam17: Adam17<tm1a(EUCOMM)Wtsi>/Adam17<+> PMID:24652767
- Slc37a2 (solute carrier family 37 (glycerol-3-phosphate transporter), member 2): Slc37a2<em1(IMPC)Mbp>/Slc37a2<em1(IMPC)Mbp>
- Hip1: Hip1<em1(IMPC)Hmgu>/Hip1<em1(IMPC)Hmgu>
- Gnb1: Gnb1<em1(IMPC)Bay>/Gnb1<+>
- A430005L14Rik: A430005L14Rik<tm1a(KOMP)Wtsi>/A430005L14Rik<tm1a(KOMP)Wtsi>
- Sbf1: Sbf1<em1(IMPC)Mbp>/Sbf1<em1(IMPC)Mbp>
- Osbpl3: Osbpl3<tm1a(EUCOMM)Wtsi>/Osbpl3<tm1a(EUCOMM)Wtsi>
- Alkal2: Alkal2<em1(IMPC)J>/Alkal2<em1(IMPC)J>
- Lingo2: Lingo2<em1(IMPC)Kmpc>/Lingo2<em1(IMPC)Kmpc>
- Mif4gd: Mif4gd<tm1b(KOMP)Wtsi>/Mif4gd<tm1b(KOMP)Wtsi>
- Rnf10: Rnf10<tm1b(KOMP)Wtsi>/Rnf10<tm1b(KOMP)Wtsi>; Rnf10<em1(IMPC)J>/Rnf10<em1(IMPC)J>
- Tg: Tg<em1(IMPC)J>/Tg<em1(IMPC)J>
- Nptn: Nptn<tm1b(EUCOMM)Hmgu>/Nptn<tm1b(EUCOMM)Hmgu>
- Cxxc5: Cxxc5<tm1Kych>/Cxxc5<tm1Kych> PMID:25633194
- H2bc21: H2bc21<em1(IMPC)Bay>/H2bc21<+>
- Tyrobp: Tyrobp<tm1.1Viv>/Tyrobp<tm1.1Viv> PMID:15632019
- Hhatl: Hhatl<em1(IMPC)Mbp>/Hhatl<em1(IMPC)Mbp>
- Txnl1: Txnl1<em1(IMPC)Tcp>/Txnl1<em1(IMPC)Tcp>
- Plekha1: Plekha1<tm1b(EUCOMM)Hmgu>/Plekha1<tm1b(EUCOMM)Hmgu>
- Pitpnm3: Pitpnm3<em1(IMPC)Bay>/Pitpnm3<em1(IMPC)Bay>
- Ankrd9: Ankrd9<tm1(KOMP)Wtsi>/Ankrd9<tm1(KOMP)Wtsi>
- Efr3b: Efr3b<em1(IMPC)Mbp>/Efr3b<em1(IMPC)Mbp>
- Sostdc1: Sostdc1<tm1Snd>/Sostdc1<tm1Snd> PMID:24789067
- Tmub2: Tmub2<tm1b(KOMP)Wtsi>/Tmub2<tm1b(KOMP)Wtsi>
- Slc44a1: Slc44a1<tm1b(EUCOMM)Hmgu>/Slc44a1<tm1b(EUCOMM)Hmgu>
- Kdg4: Mrps36<em1(IMPC)Bay>/Mrps36<+>
- Pyy: Pyy<tm1(cre)Hhzg>/Pyy<tm1(cre)Hhzg> PMID:22792209
- Tmem248: Tmem248<tm1.1(KOMP)Vlcg>/Tmem248<tm1.1(KOMP)Vlcg>
- Bnc1: Bnc1<em1(IMPC)H>/Bnc1<em1(IMPC)H>
- Dscc1: Dscc1<tm1a(KOMP)Wtsi>/Dscc1<+>
- Fut4: Fut4<em1(IMPC)Ics>/Fut4<em1(IMPC)Ics>
- Tnfsf11: Tnfsf11<gum>/Tnfsf11<gum> PMID:26234751
- Zbtb48: Zbtb48<em1(IMPC)Mbp>/Zbtb48<em1(IMPC)Mbp>
- Syncrip: Syncrip<tm1b(EUCOMM)Hmgu>/Syncrip<+>
- Bcl2l12: Bcl2l12<tm1.1(KOMP)Vlcg>/Bcl2l12<tm1.1(KOMP)Vlcg>
- Polr3a: Polr3a<em2(IMPC)Tcp>/Polr3a<+>
- Apcdd1: Apcdd1<em1(IMPC)Mbp>/Apcdd1<em1(IMPC)Mbp>
- Bcl11b (B cell leukemia/lymphoma 11B): Bcl11b<tm1.1(KOMP)Vlcg>/Bcl11b<+>
- Bbs2: Bbs2<em2(IMPC)Wtsi>/Bbs2<+>
- Tmem42: Tmem42<tm1b(KOMP)Wtsi>/Tmem42<tm1b(KOMP)Wtsi>
- Ddx41: Ddx41<tm1b(KOMP)Wtsi>/Ddx41<+>
- Ndufa8: Ndufa8<tm1b(EUCOMM)Hmgu>/Ndufa8<+>
- H1f4: H1f4<em1(IMPC)Bay>/H1f4<em1(IMPC)Bay>
- Cpne7: Cpne7<em1(IMPC)Mbp>/Cpne7<em1(IMPC)Mbp>
- Cramp1: Cramp1<em1(IMPC)Bay>/Cramp1<+>
- Plcb4: Plcb4<tm1b(EUCOMM)Wtsi>/Plcb4<tm1b(EUCOMM)Wtsi>
- Epb41l1: Epb41l1<tm1b(EUCOMM)Wtsi>/Epb41l1<tm1b(EUCOMM)Wtsi>
- Clcf1 (cardiotrophin-like cytokine factor 1): Clcf1<tm1.1(KOMP)Vlcg>/Clcf1<+>
- Edem1: Edem1<em1(IMPC)Kmpc>/Edem1<em1(IMPC)Kmpc>
- Arsj: Arsj<em1(IMPC)J>/Arsj<em1(IMPC)J>
- Pmch: Pmch<tm1.1(KOMP)Vlcg>/Pmch<tm1.1(KOMP)Vlcg>
- Spns2: Spns2<tm1a(KOMP)Wtsi>/Spns2<tm1a(KOMP)Wtsi> PMID:24652767
- Pcgf2: Pcgf2<tm1b(KOMP)Mbp>/Pcgf2<+>
- Hcst: Hcst<tm1b(KOMP)Wtsi>/Hcst<tm1b(KOMP)Wtsi>
- Cnr2: Cnr2<em1(IMPC)Mbp>/Cnr2<em1(IMPC)Mbp>
- Rspo1: Rspo1<tm1.1(KOMP)Vlcg>/Rspo1<tm1.1(KOMP)Vlcg>
- Adgra1: Adgra1<tm1b(EUCOMM)Hmgu>/Adgra1<tm1b(EUCOMM)Hmgu>
- Vwce: Vwce<em1(IMPC)Bay>/Vwce<em1(IMPC)Bay>
- Peli3: Peli3<tm1a(KOMP)Mbp>/Peli3<tm1a(KOMP)Mbp>
- Map3k1 (mitogen-activated protein kinase kinase kinase 1): Map3k1<tm1a(KOMP)Wtsi>/Map3k1<+>
- Tlk2: Tlk2<em1(IMPC)Bay>/Tlk2<+>
- Mas1: Mas1<tm1.1(KOMP)Vlcg>/Mas1<tm1.1(KOMP)Vlcg>
- Taar6: Taar6<tm1.1(KOMP)Vlcg>/Taar6<tm1.1(KOMP)Vlcg>
- Sost: Sost<tm1Paz>/Sost<tm1Paz> PMID:24225945
- Il17ra: Il17ra<em1(IMPC)Mbp>/Il17ra<em1(IMPC)Mbp>
- Zfp654: Zfp654<em1(IMPC)Bay>/Zfp654<+>
- Dap: Dap<tm1a(KOMP)Mbp>/Dap<tm1a(KOMP)Mbp>
- Fam20a: Fam20a<tm1b(KOMP)Wtsi>/Fam20a<tm1b(KOMP)Wtsi>
- Hoxa10: Hoxa10<tm1.1(KOMP)Vlcg>/Hoxa10<tm1.1(KOMP)Vlcg>
- Hlb336: Hlb336/Hlb336<+>
- Tns3: Tns3<em1(IMPC)Bay>/Tns3<+>
- Mturn: Mturn<tm1.1(KOMP)Vlcg>/Mturn<tm1.1(KOMP)Vlcg>
- Col1a1 (collagen, type I, alpha 1): Col1a1<tm1(tetO-Lin28a)Gqda>/Col1a1<+> PMID:20512147
- Fbxo30 (F-box protein 30): Fbxo30<tm1b(KOMP)Wtsi>/Fbxo30<+>
- Gsto2: Gsto2<tm2a(KOMP)Wtsi>/Gsto2<tm2a(KOMP)Wtsi>
- Ceacam11: Ceacam11<em1(IMPC)Wtsi>/Ceacam11<em1(IMPC)Wtsi>
- Atxn7: Atxn7<em1(IMPC)Bay>/Atxn7<em1(IMPC)Bay>
- Pdyn: Pdyn<tm1(cre)Czer>/Pdyn<tm1(cre)Czer> PMID:17456788
- Ssh2: Ssh2<em1(IMPC)J>/Ssh2<em1(IMPC)J>
- Dbn1: Dbn1<tm1b(KOMP)Wtsi>/Dbn1<+>
- Vangl1: Vangl1<tm1e(KOMP)Wtsi>/Vangl1<+>
- Cbr4: Cbr4<em1(IMPC)Bay>/Cbr4<+>
- Bach1: Bach1<tm1.1(KOMP)Vlcg>/Bach1<+>
- Tex261 (testis expressed gene 261): Tex261<tm1b(EUCOMM)Wtsi>/Tex261<tm1b(EUCOMM)Wtsi>
- Kif3b: Kif3b<tm1b(EUCOMM)Wtsi>/Kif3b<+>
- Osm: Osm<tm1b(KOMP)Wtsi>/Osm<tm1b(KOMP)Wtsi>
- Ptprd: Ptprd<tm2a(KOMP)Wtsi>/Ptprd<tm2a(KOMP)Wtsi>
- Eif2s1: Eif2s1<em1(IMPC)Mbp>/Eif2s1<+>
- Plekhm1: Plekhm1<tm1b(EUCOMM)Hmgu>/Plekhm1<tm1b(EUCOMM)Hmgu>
- Scarb2: Scarb2<em2(IMPC)Tcp>/Scarb2<em2(IMPC)Tcp>
- Eef1b2: Eef1b2<em1(IMPC)J>/Eef1b2<em1(IMPC)J>
- Pnck: Pnck<tm1b(KOMP)Wtsi>/Pnck<tm1b(KOMP)Wtsi>
- Fads1: Fads1<tm1.1(KOMP)Vlcg>/Fads1<tm1.1(KOMP)Vlcg>
- Ahcyl1: Ahcyl1<tm1a(EUCOMM)Wtsi>/Ahcyl1<tm1a(EUCOMM)Wtsi>
- Nrde2: Nrde2<tm2a(KOMP)Wtsi>/Nrde2<+>
- Rbm22 (RNA binding motif protein 22): Rbm22<em1(IMPC)Mbp>/Rbm22<+>
- Tmem64: Tmem64<Gt(SYA242)Byg>/Tmem64<Gt(SYA242)Byg> PMID:23395171
- Gys1: Gys1<em1(IMPC)Bay>/Gys1<+>
- Thbs1: Thbs1<tm1.1(KOMP)Vlcg>/Thbs1<tm1.1(KOMP)Vlcg>
- Foxj3: Foxj3<tm1b(EUCOMM)Wtsi>/Foxj3<+>
- Fnbp1l (formin binding protein 1-like): Fnbp1l<tm1.1(KOMP)Vlcg>/Fnbp1l<tm1.1(KOMP)Vlcg>
- Rimklb: Rimklb<tm1.1(KOMP)Vlcg>/Rimklb<tm1.1(KOMP)Vlcg>
- Pxk: Pxk<em1(IMPC)Tcp>/Pxk<em1(IMPC)Tcp>
- Setd3: Setd3<tm1.1(NCOM)Mfgc>/Setd3<tm1.1(NCOM)Mfgc>
- Pcdh15: Pcdh15<em1(IMPC)Wtsi>/Pcdh15<em1(IMPC)Wtsi>
- Tcf7l2: Tcf7l2<tm1a(EUCOMM)Wtsi>/Tcf7l2<+>
- Cbx6 (chromobox 6): Cbx6<tm1a(EUCOMM)Wtsi>/Cbx6<tm1a(EUCOMM)Wtsi>
- Ptpn3: Ptpn3<tm1Rhvh>/Ptpn3<tm1Rhvh> PMID:17921143
- Atp6v0a1: Atp6v0a1<tm1b(EUCOMM)Hmgu>/Atp6v0a1<+>
- Pum2: Pum2<tm1b(KOMP)Wtsi>/Pum2<tm1b(KOMP)Wtsi>
- Ankub1: Ankub1<tm1.1(KOMP)Vlcg>/Ankub1<tm1.1(KOMP)Vlcg>
- Stxbp5: Stxbp5<em1(IMPC)Hmgu>/Stxbp5<+>
- Haao: Haao<tm2b(KOMP)Mbp>/Haao<tm2b(KOMP)Mbp>
- Zhx3: Zhx3<tm1.1(KOMP)Vlcg>/Zhx3<tm1.1(KOMP)Vlcg>
- Ap1ar: Ap1ar<tm2b(EUCOMM)Hmgu>/Ap1ar<tm2b(EUCOMM)Hmgu>
- Meis1 (Meis homeobox 1): Meis1<tm1b(EUCOMM)Hmgu>/Meis1<+>
- Mlec: Mlec<tm1a(EUCOMM)Wtsi>/Mlec<tm1a(EUCOMM)Wtsi>
- Kcnd3: Kcnd3<em1(IMPC)J>/Kcnd3<em1(IMPC)J>
- Cfap300 (cilia and flagella associated protein 300): Cfap300<em1(IMPC)Bay>/Cfap300<+>
- Atp8b2: Atp8b2<tm1a(KOMP)Wtsi>/Atp8b2<tm1a(KOMP)Wtsi>
- Efcab14: Efcab14<tm1b(KOMP)Wtsi>/Efcab14<tm1b(KOMP)Wtsi>
- Fbxo42: Fbxo42<em1(IMPC)J>/Fbxo42<+>
- Zfp341: Zfp341<tm1a(KOMP)Wtsi>/Zfp341<tm1a(KOMP)Wtsi>
- Siglec15: Siglec15<tm1Yohi>/Siglec15<tm1Yohi> PMID:23238125
- Mlx: Mlx<tm1.1(KOMP)Vlcg>/Mlx<tm1.1(KOMP)Vlcg>
- 4930591A17Rik: 4930591A17Rik<tm1a(KOMP)Wtsi>/4930591A17Rik<tm1a(KOMP)Wtsi>
- Sdhc: Sdhc<tm1a(EUCOMM)Wtsi>/Sdhc<+>
- Rep15: Rep15<em1(IMPC)Tcp>/Rep15<em1(IMPC)Tcp>
- Stxbp5l: Stxbp5l<tm1.1(KOMP)Vlcg>/Stxbp5l<tm1.1(KOMP)Vlcg>
- Dlg4: Dlg4<tm1e(EUCOMM)Wtsi>/Dlg4<tm1e(EUCOMM)Wtsi>
- Mettl25: Mettl25<em1(IMPC)Bay>/Mettl25<em1(IMPC)Bay>
- M6.9.5Djba: M6.9.5Djba/M6.9.5Djba<+> PMID:14499351
- Sash1: Sash1<em1(IMPC)Bay>/Sash1<+>
- Fgf23: Fgf23<tm1Blan>/Fgf23<tm1Blan> PMID:15579309
- Anks1: Anks1<tm1b(KOMP)Wtsi>/Anks1<tm1b(KOMP)Wtsi>
- Ckb: Ckb<tm1.1(KOMP)Wtsi>/Ckb<tm1.1(KOMP)Wtsi>
- Myh2: Myh2<em1(IMPC)Bay>/Myh2<em1(IMPC)Bay>
- Tlr4 (toll-like receptor 4): Tlr4<Lps-d>/Tlr4<Lps-d> PMID:15208271; Tlr4<lps-del>/Tlr4<lps-del> PMID:15208271
- Sdhaf3: Sdhaf3<em1(IMPC)Bay>/Sdhaf3<em1(IMPC)Bay>
- Hgsnat: Hgsnat<em4(IMPC)Tcp>/Hgsnat<em4(IMPC)Tcp>
- Hmx2: Hmx2<tm1.1(KOMP)Vlcg>/Hmx2<tm1.1(KOMP)Vlcg>
- Clcn7 (chloride channel, voltage-sensitive 7): Clcn7<tm2.1Mjec>/Clcn7<tm2.1Mjec> PMID:27746321
- Ctsh: Ctsh<tm1b(KOMP)Wtsi>/Ctsh<tm1b(KOMP)Wtsi>
- Ppp4r1: Ppp4r1<em1(IMPC)Rbrc>/Ppp4r1<em1(IMPC)Rbrc>
- Gda: Gda<tm1a(KOMP)Wtsi>/Gda<tm1a(KOMP)Wtsi>
- Ank: Ank<tm1.1Ejr>/Ank<tm1.1Ejr> PMID:19257826
- Dock9: Dock9<em1(IMPC)J>/Dock9<em1(IMPC)J>
- Lrrk1: Lrrk1<tm1b(KOMP)Wtsi>/Lrrk1<tm1b(KOMP)Wtsi>
- Dsg1b (desmoglein 1 beta): Dsg1b<tm1a(KOMP)Wtsi>/Dsg1b<tm1a(KOMP)Wtsi>
- Nos1: Nos1<tm1Plh>/Nos1<tm1Plh> PMID:15297441
- Csmd3: Csmd3<em1(IMPC)Mbp>/Csmd3<em1(IMPC)Mbp>
- 4933428G20Rik: 4933428G20Rik<tm1.1(KOMP)Vlcg>/4933428G20Rik<tm1.1(KOMP)Vlcg>
- Usp15 (ubiquitin specific peptidase 15): Usp15<tm1b(EUCOMM)Wtsi>/Usp15<tm1b(EUCOMM)Wtsi>
- Abca2: Abca2<em1(IMPC)J>/Abca2<em1(IMPC)J>
- m12184Asr: m12184Asr/m12184Asr<+> PMID:17884746
- Gtpbp10: Gtpbp10<tm1b(KOMP)Mbp>/Gtpbp10<tm1b(KOMP)Mbp>
- Mindy2: Mindy2<em1(IMPC)H>/Mindy2<em1(IMPC)H>
- Arhgef16: Arhgef16<em1(IMPC)Mbp>/Arhgef16<em1(IMPC)Mbp>
- Wdr37: Wdr37<tm1a(KOMP)Wtsi>/Wdr37<tm1a(KOMP)Wtsi>
- Ncoa1: Ncoa1<tm1.1(KOMP)Vlcg>/Ncoa1<tm1.1(KOMP)Vlcg>
- Mettl24: Mettl24<tm1a(KOMP)Wtsi>/Mettl24<tm1a(KOMP)Wtsi>
- Unk: Unk<tm1a(KOMP)Wtsi>/Unk<tm1a(KOMP)Wtsi>
- Fbn2: Fbn2<em1(IMPC)Rbrc>/Fbn2<em1(IMPC)Rbrc>
- Mgme1: Mgme1<em1(IMPC)J>/Mgme1<em1(IMPC)J>
- Srcin1: Srcin1<tm1.1(KOMP)Vlcg>/Srcin1<+>
- Tenm4 (teneurin transmembrane protein 4): Tenm4<em1(IMPC)Tcp>/Tenm4<em1(IMPC)Tcp>
- Snrpb2: Snrpb2<em1(IMPC)Hmgu>/Snrpb2<+>
- Defb14: Defb14<tm1b(KOMP)Wtsi>/Defb14<tm1b(KOMP)Wtsi>
- Cygb: Cygb<tm1b(EUCOMM)Wtsi>/Cygb<tm1b(EUCOMM)Wtsi>
- Dgcr2: Dgcr2<tm1b(EUCOMM)Wtsi>/Dgcr2<tm1b(EUCOMM)Wtsi>
- Afap1l2: Afap1l2<tm1b(KOMP)Wtsi>/Afap1l2<tm1b(KOMP)Wtsi>
- Nr1d1: Nr1d1<tm1(KOMP)Vlcg>/Nr1d1<tm1(KOMP)Vlcg>
- Atp6v1a (ATPase, H+ transporting, lysosomal V1 subunit A): Atp6v1a<em1(IMPC)Bay>/Atp6v1a<+>
- Mstn: Mstn<tm1Sjl>/Mstn<tm1Sjl> PMID:12704695
- Col1a2: Col1a2<tm1b(EUCOMM)Wtsi>/Col1a2<tm1b(EUCOMM)Wtsi>
- Strn4: Strn4<tm1b(EUCOMM)Hmgu>/Strn4<+>
- Gcgr: Gcgr<tm1.1(KOMP)Vlcg>/Gcgr<tm1.1(KOMP)Vlcg>
- Pcsk5: Pcsk5<tm1b(KOMP)Mbp>/Pcsk5<+>
- Cd300lg: Cd300lg<tm1a(KOMP)Wtsi>/Cd300lg<tm1a(KOMP)Wtsi>
- Tafa3: Tafa3<em1(IMPC)Mbp>/Tafa3<em1(IMPC)Mbp>
- Rabl6 (RAB, member RAS oncogene family-like 6): Rabl6<tm1b(KOMP)Wtsi>/Rabl6<tm1b(KOMP)Wtsi>
- Trh: Trh<em1(IMPC)Tcp>/Trh<em1(IMPC)Tcp>
- Tcirg1: Tcirg1<M1Jeau>/Tcirg1<+> PMID:21305608
- Cdh23: Cdh23<tm2b(EUCOMM)Wtsi>/Cdh23<tm2b(EUCOMM)Wtsi>
- Atrn (attractin): Atrn<tm1.1(KOMP)Vlcg>/Atrn<tm1.1(KOMP)Vlcg>
- Hdac6 (histone deacetylase 6): Hdac6<tm1.1Pmt>/Hdac6<tm1.1Pmt> PMID:18180281; Hdac6<tm1.1Pmt>/Y PMID:18180281
- Atp8b4: Atp8b4<em1(IMPC)Bay>/Atp8b4<em1(IMPC)Bay>
- Ano5: Ano5<em1Huyi>/Ano5<em1Huyi> PMID:30712070; Ano5<em2Huyi>/Ano5<em2Huyi> PMID:34841576
- Sgsh: Sgsh<em3(IMPC)Tcp>/Sgsh<em3(IMPC)Tcp>
- Tmem127: Tmem127<tm1(KOMP)Wtsi>/Tmem127<tm1(KOMP)Wtsi>
- Arfip1 (ARF interacting protein 1): Arfip1<em1(IMPC)Mbp>/Arfip1<em1(IMPC)Mbp>
- Postn: Postn<tm1.1(KOMP)Vlcg>/Postn<tm1.1(KOMP)Vlcg>

Phenotype: increased bone mineral content
elevation in the amount (usually in grams/cm) of bone mineral divided by a bone-scanned area
Identifier: MP:0010123
Synonyms: elevated BMC; elevated bone mineral content; increased BMC
Parent terms: is a abnormal bone mineral content
